PGBD5
Homo sapiens, miEAA, TransmiR Transcription factors precursor

microRNAs (3):
hsa-mir-10396a, hsa-mir-12136, hsa-mir-3648-2
